Phenotype: increased cellular mevalonate level
Species: Schizosaccharomyces pombe
Database: PomBase single-locus phenotype annotations
Description: A cell phenotype observed in the vegetative growth phase of the life cycle in which the amount of mevalonate measured in a cell is higher than normal.
Identifier: FYPO:0006132
Synonyms: increased cellular mevalonate level during vegetative growth
Parent terms: is a increased level of substance in cell during vegetative growth

Genes whose perturbation gives this phenotype (1):
- loz1 (zf-C2H2 type transcription factor): loz1delta (deletion, Other) PMID:28667014
